microRNA set: peptidyl-arginine methylation (GO:0018216)
Species: Homo sapiens
Database: miEAA, GO Annotations indirect mature

microRNAs (48):
- hsa-miR-320a-3p
- hsa-miR-19a-3p
- hsa-miR-5699-5p
- hsa-miR-656-3p
- hsa-miR-329-3p
- hsa-miR-3135a
- hsa-miR-30b-5p
- hsa-miR-6720-5p
- hsa-miR-574-3p
- hsa-miR-877-3p
- hsa-miR-362-3p
- hsa-miR-5001-3p
- hsa-miR-4653-5p
- hsa-miR-346
- hsa-miR-4323
- hsa-miR-3925-5p
- hsa-miR-10b-5p
- hsa-miR-3127-3p
- hsa-miR-6791-3p
- hsa-miR-3939
- hsa-miR-4251
- hsa-miR-25-3p
- hsa-miR-24-2-5p
- hsa-miR-8485
- hsa-miR-7856-5p
- hsa-miR-361-3p
- hsa-miR-2276-5p
- hsa-miR-92b-3p
- hsa-miR-330-3p
- hsa-miR-6761-5p
- hsa-miR-6756-3p
- hsa-miR-6829-3p
- hsa-miR-6512-3p
- hsa-miR-6856-3p
- hsa-miR-30a-5p
- hsa-miR-3943
- hsa-miR-96-5p
- hsa-miR-6849-3p
- hsa-miR-32-5p
- hsa-miR-24-1-5p
- hsa-miR-6836-3p
- hsa-miR-766-3p
- hsa-miR-4329
- hsa-miR-3921
- hsa-miR-3914
- hsa-miR-6778-3p
- hsa-miR-484
- hsa-miR-378a-5p
